# ZNF140 (zinc finger protein 140)

Organism: Homo sapiens
Source: ChEA3 tissue library, innate immunity
Content: genes co-expressed with the factor in samples of this tissue

Co-expressed genes (300):
NFKB1, ZNF212, ABRAXAS2, DUSP5, CFLAR, ALG2, ZNF416, ZNF222, ARL8B, PPP3CC, ZNF277, RBM7, WBP4, ZNF600, BCL2, TXN, BTG3, CCSER2, ZNF267, TNFAIP8, MGAT2, LRRFIP2, MB21D2, TRAF1, TRIP10,
ZC3HC1, SLC41A2, RNF144B, ANKLE2, MAD2L1BP, PDRG1, UQCC4, NFKB2, TBX19, BIRC2, RABGEF1, ZDHHC6, RBM22, TMEM39A, KMO, MARCHF7, STK26, TTC4, DYRK3, SERPINB9, FKRP, ABTB2, ZFYVE1, CYRIA, COQ10B,
BAZ1A, ICAM1, ZSWIM3, AMMECR1L, HIVEP2, CD83, C8orf76, RDH14, INSIG1, PUS3, EHD1, IFIT5, TJP2, ADORA2A, WTAP, PHF11, TNIP2, EPOP, ZNFX1, TANK, TLK2, USP12, PSMA2, ZNF200, PI4K2B,
RPL23AP1, DDX47, CCNC, TDRD7, LITAF, RIOK2, ELOVL7, ZUP1, C21orf91, DENND4A, ZNF764, ZNF597, MRPL46, ALKBH1, ZNF654, SAV1, POLR3C, PCGF5, C2orf76, BCL2A1, CASP7, PIM3, TRIM25, SPRTN, SDC4,
RNF2, IRGM, TICAM1, TRMT61A, SAP30BP, IRAK2, MCOLN2, RFTN1, RP11-465B22.3, CYLD, SRP19, UBE2Z, SOCS3, GMEB2, NSMCE2, MED21, TP53BP2, HLX, ACOT9, MASTL, CD274, SOD2, DCP1A, CDKN1A, NGDN,
CHST7, TXNL4B, ABI1, GPR132, ARFGAP3, SMS, MRPL32, C18ORF21, MAMLD1, ACOX3, GORAB, YRDC, AK6, PPP4R1L, YY1AP1, SLC25A34, PITPNB, SEC61B, STAT4, IER5, DYNLT1, ELL, AMPD3, BANP, DNAJB6,
PSMA5, ANKRD49, MED10, TBC1D22B, RBBP8, INTS12, CCDC174, DDX60, RYBP, EDEM1, DNAJB9, WDR20, GOLT1B, TRMT44, PSMA3, PRPF4, CDK7, PSMC6, SLAMF1, HERC5, ZHX2, SMIM3, STAT5A, IFIH1, NT5C3A,
SGPP2, SNN, BFAR, RELB, ELL2, IL1R1, ADA, SMIM12, ANKRD33B, GADD45B, TRMT10C, TRAPPC2B, N4BP2L1, SLCO4A1, MED27, AC013461.1, PRKAG2, SERPINB2, TAF9, TSPAN33, USP18, MED17, PARP12, LIN37, IL7,
PPP1R15B, B4GALT5, NEURL3, PRPF3, WDR86, LAMTOR3, TMEM18, TMEM217, KLF5, PTGIR, WI2-1896O14.1, CFAP99, ZNF14, ZNF350, SNX9, C10orf88, ZNF274, PTRH2, EMD, SRFBP1, PTPN1, MRPL50, KDM6A, RAMAC, ZBTB5,
SLC25A32, RBPMSLP, NFKBIA, PNO1, NFKBIB, FAM107B, EPSTI1, OSER1, AEN, RELA, IL5, PPP1R8, JADE3, GPAT4, ARAP2, SLAMF7, BZW1, DTX3L, RPL10AP1, MX1, ZNF2, APLF, IRF1, PDSS1, MMP19,
GTF2E2, DDX52, ARL5B, AC010980.2, LRP12, NANS, RNF115, RASL11A, PNPT1, RP11-430L17.1, NMI, PNRC1, PUS10, ZNF845, SBNO2, TNIP3, TENT2, RPSAP50, CYP21A2, IFIT3, EOLA2, GTF2B, IER3, FNIP2, EIF1B,
EXOSC9, SIAH2, ARID5A, COXFA4L3, ACTN2, CCL4, ETV3L, BCL2L1, C3orf38, PTPN2, CCL3, TRADD, LRG1, RAB5A, MED13, TEX30, MIS12, PHF5A, MARCHF3, ZNF202, MAP2K3, SELENOK, DHX58, GTPBP1, BCL3
